GO0005112 notch binding
Mus musculus, miEAA, miRWalk GO mature

microRNAs (10):
mmu-miR-19b-3p mmu-miR-9-5p mmu-miR-26a-5p mmu-miR-124-3p mmu-miR-34a-5p mmu-miR-34b-5p mmu-miR-181a-5p mmu-miR-7b-5p mmu-miR-15a-5p mmu-miR-16-5p
